Transcription factor: ZNF26 (zinc finger protein 26)
Species: Homo sapiens
Database: ChEA3 tissue library, liver
Content: genes co-expressed with the factor in samples of this tissue

Co-expressed genes (300):
ZNF527, ZNF70, ZNF506, ZDHHC15, SAG, ZNF268, SCRG1, GRAMD4P3, HNRNPA1P54, ZBTB8B, ZNF333, PCDHB1, GDPGP1, CNR2, ATXN3, TRIM72, ZNF652, RP11-111M22.2, ZNF100, CACNA1D, LLNLF-187D8.1, CACNA1A, SUZ12P1, ZNF66, ZNF546,
CD3G, LRRC37A, CSF2RA, CCR4, MYO3B, RNASEH2B, DCLRE1C, ALG14, PPIL6, INTS6, PARD6B, SFI1, ZNF284, KIAA1210, FAM110D, RP11-455G16.1, BCDIN3D, GPATCH2, MTHFD2P1, EYA1, CTD-2062F14.2, TNRC6B, ADRB1, DCUN1D3, CDKL1,
RPGRIP1, RP5-994D16.11, RP11-503N18.5, SYT14, KPNA5, ZNF688, SPATA17, RP11-93O17.2, RBFOX3, HMGN1P14, PCNX2, LMO3, ZNF397, TNFRSF13C, GPR85, RP11-43P5.1, SHISA9, GCM1, RAD52, HLA-DQA1, RP5-928E24.4, SLC26A4, KCNMB1, RP11-113I24.1, RPS2P45,
PPM1N, DPP6, UBTFL9, CELF5, CEP83, MYOG, RP11-358L22.2, CPEB1, RP11-350G24.2, DNAJB5P1, EFR3B, RP11-820K3.2, SERAC1, KAT7, KB-1980E6.2, PGBD4, RPS6KA5, FAM76A, PIAS2, TPTE2P2, LRRTM4, NANOG, RSRC1, GDAP2, RPS3AP46,
NEK8, ASTN2, RP11-154D6.2, SLC25A48, GRIA4, ZNF8, GABBR2, IL5RA, AC083899.1, RP11-354K4.1, ZNF440, SCUBE1, RASEF, SHOX, HTN1, NPFFR1, STAG2, GBP1P1, ELAVL3, TOX4, SENP5, EMX2, CDC42SE1, NOPCHAP1, CRB1,
CHST5, SENP2, ZNF426, OR7E148P, KIN, DAAM1, XKR4, ATP9B, GSG1, PPIAL4G, ORC4, TNFSF13B, PAX5, RP11-112L18.1, FSIP2, MIPOL1, ZSCAN30, TIMM50, FRK, HTATSF1P1, ODF2L, RBM22P2, ZNF320, BLTP3A, ZBTB25,
USF1, ZBTB8A, RAD54L2, BROX, WNT3, SFT2D2, SLC35E3, TBC1D8B, INTU, C4orf36, MIR9-1HG, RPAP2, RP11-537I16.2, C10orf67, KLLN, RBM14-RBM4, CD47, NEDD4, FAM241A, CYCSP35, AC091493.1, RAD51C, RP11-10O17.1, HELB, RP11-451G4.2,
SMAD2, HINFP, PCDHA4, RP11-435I10.5, SLC60A2P1, FGF8, TIAL1, KLHL33, ZNF891, LDHAL6CP, CNKSR2, ZNF280B, GYG2P1, MSX1, WDPCP, DRAXIN, PIGX, DELEC1, TRIML2, NABP1, ADAMTSL3, CCDC122, ASB18, KHDC1, AGO3,
USP8, CDH7, CDKAL1, THAP6, OR7E55P, RIPPLY3, ZNF492, MTRFR, TRO, FBXL17, FAM110B, MGAT4C, ZNF793, NOP58, ACOT11, FKBP9P1, ZNF483, U2AF1L4, PXYLP1, AC003002.6, PHC3, OPHN1, SLU7, AL023806.1, ZNF566,
ZNF347, UBTFL11, TRIM41, RPL7AP64, ZNF285, HINT3, LCLAT1, TCEANC2, MDM4, PAN3, RHD, CFAP251, RP11-526A4.1, ANKRD13D, ZNF264, AICDA, ZNF814, SMARCC2, PARP15, EXPH5, RPL23A, SRGAP1, CEP152, ZC3H11D, ASB3,
ZNF791, ERCC4, DPPA4, CFAP107, MEIOC, PCDHA9, SLC30A7, TMEM212, RP11-308D16.1, DDX50P1, RP11-169L17.3, CYSLTR1, RP11-307A17.2, TMEM182, TMEM236, MTND5P19, MTND1P8, MS4A2, CHST12, PDGFA, ZNF382, ZNF713, CBLIF, SULT1B1, GPALPP1,
RP11-584P21.4, KIAA1328, GLRA3, TMEM45A, ARID1B, RP11-124D2.7, MMACHC, RP11-701H24.9, ZNF445, FAM228B, FAM227A, MAB21L1, ZNF562, AC009506.2, RPL3, ZNF101, GRM3, BTF3L4P1, AP004290.1, DDX43P1, RP11-386I23.1, VPS13B, EXOSC6, ZSWIM1, CYP2T3P
